Increased level of L-fucose in urine
Homo sapiens, Human Phenotype Ontology gene annotations

An increase in the level of L-fucose in the urine.

Identifier: HP:0410067
Parent terms: is a Abnormal urine carbohydrate level

Genes with this phenotype in their diseases (16):
- ERBB2 (erb-b2 receptor tyrosine kinase 2): gastric cancer (OMIM:613659)
- IRF1 (interferon regulatory factor 1): gastric cancer (OMIM:613659)
- KRT18 (keratin 18): cirrhosis, familial (OMIM:215600)
- IL1B (interleukin 1 beta): gastric cancer (OMIM:613659)
- TP53 (tumor protein p53): familial pancreatic carcinoma (OMIM:260350)
- MUTYH (mutY DNA glycosylase): gastric cancer (OMIM:613659)
- KLF6 (KLF transcription factor 6): gastric cancer (OMIM:613659)
- CASP10 (caspase 10): gastric cancer (OMIM:613659)
- PIK3CA (phosphatidylinositol-4,5-bisphosphate 3-kinase catalytic subunit alpha): gastric cancer (OMIM:613659)
- STK11 (serine/threonine kinase 11): familial pancreatic carcinoma (OMIM:260350)
- KRAS (KRas proto-oncogene, GTPase): gastric cancer (OMIM:613659); familial pancreatic carcinoma (OMIM:260350)
- APC (APC regulator of Wnt signaling pathway): gastric cancer (OMIM:613659)
- IL1RN (interleukin 1 receptor antagonist): gastric cancer (OMIM:613659)
- FGFR2 (fibroblast growth factor receptor 2): gastric cancer (OMIM:613659)
- SMAD4 (SMAD family member 4): familial pancreatic carcinoma (OMIM:260350)
- ACVR1B (activin A receptor type 1B): familial pancreatic carcinoma (OMIM:260350)
